Disease: spondyloepimetaphyseal dysplasia, Guo-Campeau type
Species: Homo sapiens
Database: GenCC gene-disease validity submissions
Identifier: MONDO:0958006

Genes (1):
- ERI1 (exoribonuclease 1): moderate (autosomal recessive, G2P) PMID:37352860; strong (autosomal recessive, PanelApp Australia) PMID:37352860
